Organism: Danio rerio
Source: ZFIN single-gene phenotypes, by affected structure or process
Aspect: biological process

Genes whose perturbation gives this phenotype (5):
- tbxta (T-box transcription factor Ta): (arrested) WT + MO1-tbxta ZDB-PUB-100719-59
- pkd2 (polycystic kidney disease 2): (decreased occurrence) WT + MO3-pkd2 ZDB-PUB-100719-59
- ryr3 (ryanodine receptor 3): (decreased occurrence) WT + MO1-ryr3 ZDB-PUB-100719-59
- camk2g1 (calcium/calmodulin dependent protein kinase II gamma 1): (decreased occurrence) WT + MO1-camk2g1 ZDB-PUB-100719-59
- camk2a (calcium/calmodulin dependent protein kinase II alpha): (decreased occurrence) WT + MO2-camk2a ZDB-PUB-100719-59

Phenotype: protein autophosphorylation
The phosphorylation by a protein of one or more of its own amino acid residues (cis-autophosphorylation), or residues on an identical protein (trans-autophosphorylation).
Identifier: GO:0046777
Synonyms: protein amino acid autophosphorylation
Parent terms: is a protein phosphorylation
